Organism: Homo sapiens
Source: ChEA3 tissue library, all tissues
Content: genes co-expressed with the factor in samples of this tissue

Co-expressed genes (300):
DCC, PCBP4, LHX5, RCN2, DLK1, NIPSNAP1, SALL2, GREB1L, BTBD17, WSB1, TUBB3, SLC17A6, INSM2, ZNF738, ZNF833P, PLCH1, KRT18P6, FZD3, ISLR2, TUSC3, PGK1, SIX3, H3-3A, PTH2, HNRNPA1,
ZNF521, RSPO3, UBE2E3, CFAP298, NDUFA5P2, MDK, LIN28B, RAX, CHD7, ZIC4, PPM1AP1, DLL3, VN1R76P, MPP3, PCDHB2, KCNT2, SRP9, SP8, ZFHX4, OAZ2, TUBA1A, EPHA4, DPYSL5, TUBB, IL17RD,
KLHDC8B, PCDHB15, SPRY1, TMSB15A, DLL1, CDH2, ELAVL4, IGFBPL1, KLC1, NDUFB8, KLHL11, SRP14, HDAC2, TP53I11, WDR54, TRMT112P3, DPYSL4, TMEM169, RCOR2, FBN3, SUMO2, MACROH2A2, CBX2, BNIP3, ADAM21,
NAV1, CAPN6, SVBP, DMRTA1, SANBR, PTPRS, RP1-37E16.12, CNN3, ZIC5, EFS, GEMIN2, MYH10, MORN4, C6orf118, ST6GALNAC5, LRRN1, FZD2, DDAH2, HPSE2, POLI, RFX3, NKAIN4, ZNF627, ARMH4, PRDX2,
PNISR, WASF1, TPGS2, SMARCA5, ZNF219, NICOL1, SOX11, SOX21, PRTG, KDM5B, FSTL5, FIGNL2, PLA2G3, MAGED4B, HACD3, MAP1B, LMO1, CKB, TUBB2B, ENO2, CTD-2562G15.2, FSD1, DARS1, KLHDC8A, RP11-290L7.3,
NBDY, PHF21B, MYEF2, CENPV, LRP2, FAM219B, CNTNAP2, TRIM36, MSANTD3-TMEFF1, LEMD1, OTX2, PRPSAP2, SLC25A13, LHX2, GPC2, ZNF608, FAM241B, AC011043.1, BCL9, IGFBP2, TET1, FNBP1L, CCNJ, SKIDA1, ADGRL2,
HDHD2, LIN28A, GPR176, CBX5, NELL2, NREP, CECR2, HES6, ATAD2B, NKAIN1, PHF6, CRMP1, DNAL4, GNG8, TSPAN3, YWHAQ, PHTF1, ST8SIA2, PCDH20, CPT1C, RP11-307N16.6, MAP6, CCSER1, TSPAN6, DENND1A,
RP11-453E17.4, IFT81, ADGRV1, IGF2BP2, PLEKHG4B, BEX4, DCTN2, FOXG1, FUBP1, EPHB1, NGRN, E2F7, BNIP3P1, PCDHB5, SFRP1, H3P6, SMARCE1, CIBAR1, MFAP2, MTA3, COL2A1, TLE4, CXADR, TEAD2, ACAT2,
ASS1P2, MAGEF1, RPS27, SOX2, PSPHP1, RNF175, DENND6B, PTBP2, GLI3, SSXP10, CTNNB1, ALX1, SINHCAF, CHRNB4, RBMX, ISYNA1, ADAMTS7, KLHL23, HMGN3, PLCD1, NHLH1, BARHL2, CTD-2643K12.1, MYO16, NONO,
ZIC3, PLEKHD1, ZNF423, TIA1, DUTP6, STMN1, MARCHF5, CYCSP35, FEZF2, FGFR1, PSIP1, RP11-1212A22.4, DPCD, FAM227A, UNCX, COL4A6, MOXD1, DTD1, ING4, PPP1R17, TMEM74, SLC16A2, PGAP1, CAPRIN1, RAB11FIP2,
LUC7L, RND2, PSMD12P1, MTCYBP7, ZNF197, MAP3K9, PAMR1, RNASEH1P1, MTRNR2L12, KIF19, CRB2, WDR19, APBA2, C16orf46, ZNF160, DYNLT2B, COX7C, RP11-255H23.2, CTB-95B16.1, JAKMIP2, DNER, BOC, EFHC1, EOMES, TAGLN3,
CACFD1, UBE2D1, STARD3NL, SALL1, AC007365.4, TCEAL7, FANK1, ZIC2, MTF2, CHRNA3, CELF3, DPYSL3, MLF1, KIRREL2, PRR36, MAP2, TRO, DIPK2A, CDC42EP4, ZNF397, TCP10L, SUPT20H, KRABD5, ATXN10, CSRP2

Transcription factor: FEZF1 (FEZ family zinc finger 1)
